Organism: Homo sapiens
Source: Harmonizome dataset GeneRIF Biological Term Annotations
Set type: biological term
Association: gene-biological term associations from literature-supported statements describing functions of genes
Measurement: association by literature curation

Genes (94):
ACTN1, ADAM10, ADCY8, AGRN, APOE, APP, BDNF, BSN, CACNA1F, CASK, CDH1, CDKL5, CHRNA3, CHRNB4, CLRN1, DLG1, DLG4, DRD1, DRD5, EEF1A1, FCGR3A, FGF2, FMR1, GAD2, GAL,
GHRH, GJD2, GNRH1, GPHN, GRIA1, GRIA2, GRID2, GRIP1, GRM1, HTR2C, HTT, IGSF8, ITGA3, ITGB2, KALRN, LEP, LRP8, LRRC4C, LRRC7, LRRK2, MAPT, MECP2, MMP25, MYO10, NETO1,
NGF, NLGN1, NLGN3, NLGN4X, NPY, NRG1, NRXN1, NTNG1, NTNG2, NTRK2, NTRK3, NYX, OXT, P2RX2, PARD6A, PLAT, PRNP, PSEN1, PTEN, PTPRF, PTPRS, RAB3GAP2, RAP2A, RTN4R, SAMD4A,
SHANK2, SIGLEC1, SLC17A7, SLC1A2, SLC24A2, SLC6A2, SLC6A3, SNCA, SNCG, SST, SYNGAP1, SYNPO, TBCE, TOR1A, TRPV1, UNC13A, USP14, WAS, WASL

Set: synapses
